Organism: Mus musculus
Source: MSigDB 2026.2.Mm, GO cellular component

Members (6):
- Snrpd1 (small nuclear ribonucleoprotein D1)
- Snrpd3 (small nuclear ribonucleoprotein D3)
- Snrpf (small nuclear ribonucleoprotein polypeptide F)
- Snrpe (small nuclear ribonucleoprotein E)
- Clns1a (chloride channel, nucleotide-sensitive, 1A)
- Snrpd2 (small nuclear ribonucleoprotein D2)

Set: GOCC_PICLN_SM_PROTEIN_COMPLEX
pICln-Sm protein complex
Exact source: GO:0034715
